foveal hypoplasia-presenile cataract syndrome
Homo sapiens, GenCC gene-disease validity submissions

Identifier: MONDO:0016395

Genes (1):
- PAX6 (paired box 6): supportive (autosomal dominant, Orphanet) PMID:9931324
